# RMTs Methylate Histone Arginines R-HSA-3214858

Organism: Homo sapiens
Source: Enrichr library Reactome 2022
Set type: genes taking part in a curated pathway
Resource: https://reactome.org/download-data

Genes (49):
- H2AB1 (H2A.B variant histone 1)
- SMARCE1 (SWI/SNF related BAF chromatin remodeling complex subunit E1)
- H2AC11 (H2A clustered histone 11)
- H2AC4 (H2A clustered histone 4)
- H2AJ (H2A.J histone)
- SMARCD3 (SWI/SNF related BAF chromatin remodeling complex subunit D3)
- SMARCD1 (SWI/SNF related BAF chromatin remodeling complex subunit D1)
- CDK4 (cyclin dependent kinase 4)
- H2AC6 (H2A clustered histone 6)
- PRMT1 (protein arginine methyltransferase 1)
- H2AZ1 (H2A.Z variant histone 1)
- RBBP7 (RB binding protein 7, chromatin remodeling factor)
- SMARCA4 (SWI/SNF related BAF chromatin remodeling complex subunit ATPase 4)
- ARID2 (AT-rich interaction domain 2)
- ARID1B (AT-rich interaction domain 1B)
- WDR77 (WD repeat domain 77)
- H2AC7 (H2A clustered histone 7)
- PRMT3 (protein arginine methyltransferase 3)
- SMARCB1 (SWI/SNF related BAF chromatin remodeling complex subunit B1)
- SMARCC1 (SWI/SNF related BAF chromatin remodeling complex subunit C1)
- H2AC1 (H2A clustered histone 1)
- H2AC12 (H2A clustered histone 12)
- H2AC19 (H2A clustered histone 19)
- ACTL6B (actin like 6B)
- COPRS (coordinator of PRMT5 and differentiation stimulator)
- CARM1 (coactivator associated arginine methyltransferase 1)
- PBRM1 (polybromo 1)
- H2AC21 (H2A clustered histone 21)
- H2AX (H2A.X variant histone)
- ACTL6A (actin like 6A)
- JAK2 (Janus kinase 2)
- H2AC14 (H2A clustered histone 14)
- PRMT6 (protein arginine methyltransferase 6)
- H3C13 (H3 clustered histone 13)
- SMARCC2 (SWI/SNF related BAF chromatin remodeling complex subunit C2)
- H2AZ2 (H2A.Z variant histone 2)
- PRMT5 (protein arginine methyltransferase 5)
- H3C7 (H3 clustered histone 7)
- WDR5 (WD repeat domain 5)
- PRMT7 (protein arginine methyltransferase 7)
- H4C15 (H4 clustered histone 15)
- H2AC25 (H2A clustered histone 25)
- SMARCA2 (SWI/SNF related BAF chromatin remodeling complex subunit ATPase 2)
- CCND1 (cyclin D1)
- RPS2 (ribosomal protein S2)
- H2AC20 (H2A clustered histone 20)
- SMARCD2 (SWI/SNF related BAF chromatin remodeling complex subunit D2)
- DNMT3A (DNA methyltransferase 3 alpha)
- ARID1A (AT-rich interaction domain 1A)
